Organism: Homo sapiens
Source: Harmonizome dataset GAD Gene-Disease Associations
Set type: disease
Association: gene-disease associations curated from genetic association studies
Measurement: genetic association by data aggregation from genome-wide association and other genetic association studies

Genes (176):
ABCB1, ACE, ADA, ADAD1, ADRB2, AFF3, ANKRD55, AR, BLTP1, C5, C9orf72, CCL21, CCL3, CCR5, CCR6, CD226, CD28, CD40, CD40LG, CD58, CD99, CDH13, CDK6, CEP72, CRP,
CTLA4, CYP1A2, CYP2C19, DHFR, DUSP1, EIF2S3, ESR2, FCGR2A, FCGR3A, FCGR3B, FCN1, FCN2, FCN3, FCRL3, FLG, GBP6, GGH, GHSR, GIN1, GSTM1, GSTP1, GSTT1, HLA-DQA1, HLA-DQB1, HLA-DRB1,
HLA-G, HMOX1, HSPD1, HTR2A, HTRA1, ICAM1, ICOS, IL10, IL17A, IL17F, IL18, IL1A, IL1B, IL1R1, IL1RN, IL2, IL21, IL23R, IL2RA, IL2RB, IL36A, IL36B, IL36G, IL36RN, IL37,
IL38, IL4, IL4R, IL6, IL6R, IL6ST, IL9R, IMPDH2, IRAK1, IRF5, ITPA, KIF5A, KIR2DL2, KIR2DL3, KIR2DS1, KIR2DS2, KIR2DS3, KIR3DS1, LTA, MAP2K3, MAP2K6, MAPK13, MAPK14, MAPKAPK2, MBL2,
MEFV, MIF, MIR146A, MKNK1, MMEL1, MMP3, MOB3B, MPG, MTHFD1, MTHFR, MTR, MTRR, MYO3A, NAT2, NFKBIA, NOD2, NPSR1, NR3C1, NREP, OLIG3, PADI4, PIP4K2C, PON1, PPARG, PPP1R9A,
PRDM1, PRKCQ, PTPN22, PTPRC, PXK, RBPJ, REL, RFC1, RIPK1, RPS12P4, RPS6KA4, RPS6KA5, SFTPD, SHMT1, SLC11A1, SLC19A1, SOCS1, SOCS3, SPRED2, STAT4, TAB1, TAGAP, TF, TGFB1, TIMP1,
TLR2, TLR3, TLR4, TLR5, TLR7, TLR8, TLR9, TNF, TNFAIP3, TNFRSF11A, TNFRSF11B, TNFRSF14, TNFRSF1A, TNFRSF1B, TNFRSF6B, TNFSF11, TP53, TRAF1, TRAF6, TYMS, UBA1, VDR, VEGFA, WFDC1, XIAP,
XRCC1

Set: arthritis, rheumatoid; rheumatoid arthritis
disease cluster belonging to disease group immune (Genetic Association Database)
